Organism: Arabidopsis thaliana
Source: Gene Ontology annotations
Aspect: molecular function
Evidence codes: IDA direct assay; ISS sequence or structural similarity

Genes annotated directly (1):
- STS (stachyose synthase): enables, IDA PMID:26483807; ISS PMID:15034167

GO term: galactinol-raffinose galactosyltransferase activity
Catalysis of the reaction: raffinose + 1-alpha-D-galactosyl-myo-inositol = stachyose + myo-inositol.
Identifier: GO:0047268
Parent terms: is a galactosyltransferase activity
